Transcription factor: STAT1 (signal transducer and activator of transcription 1)
Species: Homo sapiens
Database: ChEA3 tissue library, cervix
Content: genes co-expressed with the factor in samples of this tissue

Co-expressed genes (300):
CMPK2, PARP9, DTX3L, RIGI, IFIT1, DDX60, OAS2, IFIT3, MX1, IFIT5, HERC6, IFI44, OASL, IFNL1, RPS17P11, PMAIP1, ZP4, IFIT2, IFIH1, SERPINA6, IFNL2, MSMB, TDRD7, IL1A, IFNL3,
CLTRN, SDC4, DHX58, USP18, RNF19B, HERC5, BATF2, GBP7, TNFAIP3, SNAI2, SLFN5, KRT16P4, EIF2AK2, IL24, OAS3, CXCL11, IFIT1B, C18orf63, IFNL3P1, GPR31, CXCL1, SAMD9, PARP14, CYP2J2, ZNF670,
TMEM244, SOX30, SP100, N4BP1, LCE3E, AC011816.1, GMNC, ARL14, MAP4K4, IFI16, RBM11, VEGFC, INHBA, ZNFX1, MAST4, RP11-651J20.1, SLC25A6P5, IRF9, RAD1P2, TIPARP, CXCL2, FAM110C, NR1H4, KRTAP2-4, KLF6,
MAP2K1P1, NT5E, ESM1, AC097711.1, THSD7B, STAT2, TNPO1P2, NOCT, BMAL2, RTL9, CCIN, ENC1, OR7H1P, FBXO36P1, PALM2AKAP2, DNAJB5, RPL29P19, SMARCA5, ISG15, PPP1R15A, IRF6, CSF3, ZNF697, BTC, RNF152,
IFNB1, ZNF726, ZDHHC4P1, VN2R19P, IFI44L, B4GALT5, NEDD1, KPNA4, RP4-641G12.3, CXCL3, IL1RAPL2, PCNPP3, PGLYRP2, RP11-402P6.13, IFNK, SLC9A3P2, HTR1F, APOL2, ETS1, ENKUR, ELK3, PI4K2B, DUSP10, WNT9A, GS1-388B5.1,
TRIM53BP, LNX2, PHB1P11, IL36G, MSANTD3, RGS7, AFM, RP11-193H5.2, RNASE7, SQOR, UBAP1, KRT75, OR52K1, CH25H, UBE2D3, CXCL8, RP11-83M16.1, CBLC, USP41P, AIDA, CSF2, CORO1C, TINF2, ZNF474, VPREB1,
DDX60L, CGGBP1, TFPI2, PPP4R4, BLZF1, IKZF2, INSYN2B, ZC3H12C, RELL1, SH2D5, NPFFR2, CGB2, CEACAMP9, PLEKHA4, FBXO39, SCOC, CDH20, TRPC1, AC138517.4, VEZT, SYT1, RAP2B, PLAU, EGFL6, FGD6,
KRTAP4-9, EVC2, ZFP36L1, RP11-93O17.1, LTA, SAR1A, UBA6, CXCL1P1, HERC3, OLFM3, CYP24A1, TRIM14, C1orf116, ADAR, PCDHB6, GSX2, SAMD9L, TMBIM1, NFKBIA, PEA15, ZBTB38, AZIN2, B3GNT2, LCA5, ZNF878,
OR6C68, CICP23, FAM219A, KPLCE, OR7E145P, MB21D2, APOL1, GPRIN2, BTG4, SLC66A1LP, SEMA7A, RP11-402P6.12, ACTR10, ELOVL4, BMPR2, ZNF625-ZNF20, TRIM5, RBM46, TMCC3, ATP11B, ZNF879, RBM22P12, LTB, TMEM171, FGF5,
RRAGC, FILIP1L, B3GALNT1, SOX9, OR7E115P, PNPT1P1, FRMD6, RGS12, NHLRC1, TP63, STK17A, APLF, C6orf58, PDLIM4, RP11-378I6.3, ZFP28, CCSER2, AMIGO2, MMP14, CLIP4, IMMP1LP2, RP11-429H5.1, RPLP0P11, OPTN, C18orf54,
LAMB3, MAJIN, CTB-60B18.15, KIAA1217, FBLIM1, STAMBP, LIMK2, EFNB2, SGCB, ZSCAN23, HMGB3P13, GPR68, RALB, NGFR, SAMHD1, SRC, NTM, SLC44A1, ACVR1C, NCOR1P2, DENR, HK1, PPP4R1, PARP12, BNIP3P27,
WDFY1, EXOC5, SLC26A7, ABI1, SLFN13, FAM3C, AKAIN1, ADH5, PDCD1LG2, TMEM40, ADAM19, SERPINA2, TRIP12, DEFB4B, TNFRSF21, PCNP, TNFRSF6B, NUCLEOLINP2, GBP3, UBE2L6, RPSAP52, CHMP3, SPIN1, ADGRF4, GADD45A
